Organism: Homo sapiens
Source: ChEA3 tissue library, cervix
Content: genes co-expressed with the factor in samples of this tissue

Co-expressed genes (300):
GTPBP10, CFAP251, ZNF540, DTWD2, FAM177A1, NPHP1, ZNF439, DENND2C, ZNF829, TRIM69, COX18, TTPAL, MYL10, ZNF726, LRRC57, CCDC28A-AS1, PTPN7, ZNF724, ZNF487, ZNF20, DEPDC4, DZANK1, CRCP, CFAP107, KRTCAP3,
ZNF274, CFAP300, ZIM3, SVIP, NEURL3, TNFSF14, RP13-198D9.4, BCAS4, RASSF6, CA5A, PADI4, RAB21, QTRT2, RP11-455G16.1, SNAPC1, SCD5, CCBE1, SHANK2, RP11-1016B18.1, ZNF250, WDR17, C6orf141, M1AP, OLA1P2, CCL28,
SEC22A, IKZF3, CELP, FAM221A, AC009237.8, ZNF418, GRB14, KCNJ5, HMGN2P3, GPR27, INIP, RP11-597D13.7, DYNC2LI1, UBXN2A, CORO2A, ARHGAP42P4, PKNOX1, PAPOLG, FAM151B, HERC2P8, IPO5P1, ZNF432, ZNF440, SLC36A2, GSTT4,
GNGT1, KCNJ16, CATSPERG, RSPH3, SRBD1, HERC2P5, LRTOMT, POLN, ZNF253, XIAP, GTF2IRD2P1, SAR1B, ZNF101, ILKAP, ZNF430, HERC6, CYRIB, RP5-1000K24.2, ZFR2, PAK3, ZNF582, ZNF674, SPPL2A, GUCY1B1, KLF6,
OPA3, DNAH9, CCNYL1, KLC3, FBXL18, L2HGDH, NOS2P3, COL9A1, DSCAM, SENP2, SYT5, TRIM61, MDS2, TAF8, SHH, TRA2A, RP11-819M15.2, AKAP5, SULT2A1, NUP35, CCL5, SLFN13, CES4A, SLC35D4, AC092933.4,
KBTBD12, FCF1, TULP2, ZNF669, CRB3, ZNF264, SLC17A7, AMD1P4, MBD5, CIART, ACSBG1, XXBAC-BCX105G6.12, LMX1B, IL1A, CCDC150, CXCL1, NAP1L1P1, GAL3ST4, ATP1A4, ENPP6, TMEM108, ADGRF1, ZNF677, RP11-805F19.4, OCLN,
GSDMC, ZNF667, DUSP10, VSIG1, GTF2IRD2, CXCL2, GP2, PPP2R3A, RPLP0P2, HTN1, SPATS2L, GUSBP5, NSG1, RP11-586D19.1, GFRAL, METTL2B, TRAF3IP2, PTGES3L, RP11-851M3.1, STRN3, CEP112, RNF223, FER1L4, ZFP82, GABPB2,
CTB-134H23.3, CCDC15, HLA-DPA2, SENP7, CPAMD8, AC098614.2, FTLP10, WDR93, CYCSP35, AC004953.1, KRT8P18, ZNF461, RAB36, LRRC37A5P, FAABTP, GNRHR2, TBC1D27P, ZNF663P, COL28A1, RP11-820K3.3, SLC44A4, SEPTIN14, NBEAP1, NBPF25P, TIPE3,
AGXT, SLC30A8, UTP11, MTCO3P5, ABHD1, SORL1, CEP89, LRCH3, GDF5-AS1, UGT2A1, AP006285.1, AP006285.2, PPP1R14BP2, RP11-262D11.2, LAMB4, PRORY, SSTR2, KNG1, RP11-153M7.3, CXCL3, B3GNT5, SNX29P2, HMGB1P20, SLC19A3, TNFAIP3,
CATSPER2, ATP12A, SNX18P12, PPP1R13B, CCDC141, RPH3A, ILDR1, RAC1P4, RP1-140J1.4, PPIAP13, AC068044.1, EXD1, AC126365.1, FAM197Y2, GPR4, HNRNPA1P43, RBMXP2, C9orf85, ZNF793, TBCCD1, DOCK8-AS1, OR7E21P, ZNF70, GAPDHP72, SNX18P14,
CH17-125A10.1, MYH4, ZIC4, MORC3, ZNF321P, HNRNPABP1, AIRIM, CFAP299, MYH13, KRTAP5-4, CDC5L, KRT8P24, SPTSSB, KCNG4, MCHR2, MOB3B, RP11-417N10.5, CLCN3P1, TMCC3, IFT22, SUN3, CCDC60, KRT18P51, SELENOW, NRCAM,
LGALS14, ASAP1, HTN3, MTFMT, ZSWIM7, CLEC3A, GINM1, RP11-457M11.6, HAVCR1, SLC39A5, NAPG, TNFRSF9, GLYATL2, DBR1, SKIL, EIF2S2P3, ATP9B, CTD-2349B8.1, PDE4C, RP11-231P20.6, TBXA2R, ORAI2, AC006486.9, CHMP4C, MITD1

Transcription factor: ZFP42 (ZFP42 zinc finger protein)
